# ventricular septal defect

Organism: Xenopus tropicalis
Source: Alliance of Genome Resources disease annotations
Evidence codes: IEA electronic annotation

A heart septal defect characterized by an opening in the interventricular septum, causing a shunt between ventricles.

Associated genes (15):
- mmp9.2 (matrix metallopeptidase 9 gene 2): implicated via orthology, IEA based on MMP9 (Hsa)
- gata4 (GATA binding protein 4): implicated via orthology, IEA based on GATA4 (Hsa)
- nkx2-6 (NK2 homeobox 6): implicated via orthology, IEA based on NKX2-6 (Hsa)
- tbx20 (T-box 20): implicated via orthology, IEA based on TBX20 (Hsa)
- gata6 (GATA binding protein 6): implicated via orthology, IEA based on GATA6 (Hsa)
- tbx1 (T-box 1): implicated via orthology, IEA based on TBX1 (Hsa)
- evc (EvC ciliary complex subunit 1): implicated via orthology, IEA based on EVC (Hsa)
- nkx2-5 (NK2 homeobox 5): implicated via orthology, IEA based on NKX2-5 (Hsa)
- igf2 (insulin like growth factor 2): marker via orthology, IEA based on IGF2 (Hsa)
- cited2 (Cbp/p300-interacting transactivator, with Glu/Asp rich carboxy-terminal domain, 2): implicated via orthology, IEA based on CITED2 (Hsa)
- sall4 (spalt-like transcription factor 4): implicated via orthology, IEA based on SALL4 (Hsa)
- tcf21 (transcription factor 21): implicated via orthology, IEA based on TCF21 (Hsa)
- gata5 (GATA binding protein 5): implicated via orthology, IEA based on GATA5 (Hsa)
- isl1 (ISL LIM homeobox 1): implicated via orthology, IEA based on ISL1 (Hsa)
- nfatc1 (nuclear factor of activated T cells 1): implicated via orthology, IEA based on NFATC1 (Hsa)

Further genes annotated to more specific terms (30):
- bmp10 (bone morphogenetic protein 10)
- bmp4 (bone morphogenetic protein 4)
- ccn1 (cellular communication network factor 1)
- creld1 (cysteine rich with EGF-like domains 1)
- cripto.2 (EGF-CFC family member gene 2)
- dnah11 (dynein axonemal heavy chain 11)
- dnah5 (dynein axonemal heavy chain 5)
- dock1 (dedicator of cytokinesis 1)
- ece1 (endothelin converting enzyme 1)
- fgf8 (fibroblast growth factor 8)
- flt4 (fms related tyrosine kinase 4)
- gja1 (gap junction protein alpha 1)
- gja5 (gap junction protein alpha 5)
- glyr1 (glyoxylate reductase 1 homolog)
- hey2 (hes related family bHLH transcription factor with YRPW motif 2)
- hira (histone cell cycle regulator)
- ift172 (intraflagellar transport 172)
- invs (inversin)
- jag1 (jagged 1)
- mks1 (Meckel syndrome, type 1)
- mthfd1 (methylenetetrahydrofolate dehydrogenase (NADP+ dependent) 1, methenyltetrahydrofolate cyclohydrolase, formyltetrahydrofolate synthetase)
- mthfr (methylenetetrahydrofolate reductase (NAD(P)H))
- nr1d2 (nuclear receptor subfamily 1 group D member 2)
- nrp1 (neuropilin 1)
- ntf3 (neurotrophin 3)
- phc1 (polyhomeotic homolog 1)
- popdc1 (popeye domain cAMP effector 1)
- ptpn11 (protein tyrosine phosphatase, non-receptor type 11)
- tdgf1.3 (teratocarcinoma-derived growth factor 1)
- zfpm2 (zinc finger protein, FOG family member 2)

Identifier: DOID:1657
Synonyms: congenital ventricular septal defect; interventricular septal defect; intraventricular septal defect; intraventricular septal defects; ventricular heart septal defects; ventricular septal abnormality
Parent terms: is a heart septal defect
Child terms with annotated genes: atrioventricular septal defect (10); double outlet right ventricle (3); tetralogy of Fallot (29)
